regulation of RNA splicing
Danio rerio, ZFIN single-gene phenotypes, by affected structure or process

Any process that modulates the frequency, rate or extent of RNA splicing, the process of removing sections of the primary RNA transcript to remove sequences not present in the mature form of the RNA and joining the remaining sections to form the mature form of the RNA.

Identifier: GO:0043484
Parent terms: is a regulation of gene expression; is a regulation of primary metabolic process
Regulates: regulates RNA splicing
Child terms with annotated genes: regulation of mRNA splicing, via spliceosome (4)
Aspect: biological process

Genes whose perturbation gives this phenotype (4):
- rbfox1 (RNA binding fox-1 homolog 1): (disrupted) WT + MO3-rbfox1 ZDB-PUB-150628-2
- tardbpb (TAR DNA binding protein b): (disrupted) WT + MO1-tardbpb ZDB-PUB-200521-4
- usp39 (ubiquitin specific peptidase 39): (disrupted) usp39<zf232/zf232> ZDB-PUB-110124-15
- usb1 (U6 snRNA biogenesis 1): (disrupted) AB + MO2-usb1 ZDB-PUB-150408-8; (disrupted) AB + MO1-usb1 ZDB-PUB-150408-8

Further genes annotated to more specific terms (4):
- scarna1
- snrpc (small nuclear ribonucleoprotein polypeptide C)
- prpf31 (PRP31 pre-mRNA processing factor 31 homolog (yeast))
- sfpq (splicing factor proline/glutamine-rich)
